PMC7425605-12964 2020 624 MOESM3 ESM.docx-0-NFATC4 NFATC4
Homo sapiens, Enrichr library Rummagene transcription factors

Study: PMC7425605
Set type: gene sets mined from supplementary tables of open-access papers
Resource: https://rummagene.com/

Genes (19):
NRAS, PIK3CA, PIK3CB, PIK3CD, PIK3R1, PIK3R2, PIK3R3, PPID, PPP1CB, PPP1CC, PPP3CB, PPP3R1, PPP3R2, PTEN, RAD1, RAD50, RAD51, RAD9A, RAD9B
